# Reduced forced vital capacity

Organism: Homo sapiens
Source: Human Phenotype Ontology gene annotations

An abnormal reduction in the amount of air a person can expel following maximal inspiration.

Genes with this phenotype in their diseases (43):
- ABCA3 (ATP binding cassette subfamily A member 3): Idiopathic pulmonary fibrosis (ORPHA:2032, frequent)
- ADSS1 (adenylosuccinate synthase 1): Adenylosuccinate synthetase-like 1-related distal myopathy (ORPHA:482601, frequent)
- ATP11A (ATPase phospholipid transporting 11A): Idiopathic pulmonary fibrosis (ORPHA:2032, frequent)
- BAG3 (BAG cochaperone 3): myofibrillar myopathy 6 (OMIM:612954, 1/3)
- CFTR (CF transmembrane conductance regulator): cystic fibrosis (OMIM:219700, 5/21)
- COL6A2 (collagen type VI alpha 2 chain): Myosclerosis, Autosomal Recessive (OMIM:255600)
- CRPPA (CDP-L-ribitol pyrophosphorylase A): autosomal recessive limb-girdle muscular dystrophy type 2U (OMIM:616052, 4/4)
- CSF2RA (colony stimulating factor 2 receptor subunit alpha): surfactant metabolism dysfunction, pulmonary, 4 (OMIM:300770, 1/2)
- DPP9 (dipeptidyl peptidase 9): Idiopathic pulmonary fibrosis (ORPHA:2032, frequent)
- DSP (desmoplakin): Idiopathic pulmonary fibrosis (ORPHA:2032, frequent)
- FAM13A (family with sequence similarity 13 member A): Idiopathic pulmonary fibrosis (ORPHA:2032, frequent)
- FCGR2A (Fc gamma receptor IIa): cystic fibrosis (OMIM:219700, 5/21)
- FKRP (fukutin related protein): autosomal recessive limb-girdle muscular dystrophy type 2I (OMIM:607155)
- GGPS1 (geranylgeranyl diphosphate synthase 1): muscular dystrophy, congenital hearing loss, and ovarian insufficiency syndrome (OMIM:619518, 2/4)
- HES7 (hes family bHLH transcription factor 7): spondylocostal dysostosis 4, autosomal recessive (OMIM:613686, 1/1)
- HMGCS1 (3-hydroxy-3-methylglutaryl-CoA synthase 1): congenital myopathy 28 (OMIM:621433, 5/5)
- HSPB8 (heat shock protein family B (small) member 8): myopathy, myofibrillar, 13, with rimmed vacuoles (OMIM:621078, 3/7)
- JAG2 (jagged canonical Notch ligand 2): muscular dystrophy, limb-girdle, autosomal recessive 27 (OMIM:619566, 13/20)
- JPH1 (junctophilin 1): congenital myopathy 25 (OMIM:620964, 3/3)
- LRP12 (LDL receptor related protein 12): oculopharyngodistal myopathy 1 (OMIM:164310, 7/47)
- MCIDAS (multiciliate differentiation and DNA synthesis associated cell cycle protein): ciliary dyskinesia, primary, 42 (OMIM:618695)
- MEGF10 (multiple EGF like domains 10): congenital myopathy 10B (OMIM:620249, 1/1)
- MUC5B (mucin 5B, oligomeric mucus/gel-forming): Idiopathic pulmonary fibrosis (ORPHA:2032, frequent)
- NEK10 (NIMA related kinase 10): ciliary dyskinesia, primary, 44 (OMIM:618781, 5/7)
- PARN (poly(A)-specific ribonuclease): Idiopathic pulmonary fibrosis (ORPHA:2032, frequent); pulmonary fibrosis and/or bone marrow failure, Telomere-related, 4 (OMIM:616371, 8/8)
- POGLUT1 (protein O-glucosyltransferase 1): autosomal recessive limb-girdle muscular dystrophy type 2R1 (OMIM:617232, 2/4)
- RTEL1 (regulator of telomere elongation helicase 1): Idiopathic pulmonary fibrosis (ORPHA:2032, frequent); pulmonary fibrosis and/or bone marrow failure, Telomere-related, 3 (OMIM:616373, 10/11)
- SFTPA1 (surfactant protein A1): Idiopathic pulmonary fibrosis (ORPHA:2032, frequent)
- SFTPA2 (surfactant protein A2): Idiopathic pulmonary fibrosis (ORPHA:2032, frequent)
- SFTPC (surfactant protein C): Idiopathic pulmonary fibrosis (ORPHA:2032, frequent); surfactant metabolism dysfunction, pulmonary, 2 (OMIM:610913)
- SLC25A21 (solute carrier family 25 member 21): mitochondrial DNA depletion syndrome 18 (OMIM:618811, 1/1)
- STK36 (serine/threonine kinase 36): ciliary dyskinesia, primary, 46 (OMIM:619436, 1/1)
- STN1 (STN1 subunit of CST complex): Idiopathic pulmonary fibrosis (ORPHA:2032, frequent)
- SYT2 (synaptotagmin 2): myasthenic syndrome, congenital, 7B, presynaptic, autosomal recessive (OMIM:619461, 2/7)
- TERC (telomerase RNA component): Idiopathic pulmonary fibrosis (ORPHA:2032, frequent)
- TERT (telomerase reverse transcriptase): Idiopathic pulmonary fibrosis (ORPHA:2032, frequent)
- TGFB1 (transforming growth factor beta 1): cystic fibrosis (OMIM:219700, 5/21)
- TNNC2 (troponin C2, fast skeletal type): congenital myopathy 15 (OMIM:620161, 3/4)
- TNNT1 (troponin T1, slow skeletal type): nemaline myopathy 5B, autosomal recessive, childhood-onset (OMIM:620386, 3/4)
- TPM3 (tropomyosin 3): congenital myopathy 4A, autosomal dominant (OMIM:255310)
- TRIM63 (tripartite motif containing 63): hypertrophic cardiomyopathy 31 (OMIM:621270, 1/1)
- TRIP4 (thyroid hormone receptor interactor 4): congenital muscular dystrophy-respiratory failure-skin abnormalities-joint hyperlaxity syndrome (OMIM:617066, 2/2)
- UNC45B (unc-45 myosin chaperone B): myofibrillar myopathy 11 (OMIM:619178, 1/1)

Identifier: HP:0032341
Synonyms: Decreased forced vital capacity; Reduced FVC
Parent terms: is a Abnormality on pulmonary function testing
